vagal lobe
Danio rerio, Alliance of Genome Resources curated wild-type expression

The multi-tissue,  vagal lobe is a large, paired brain stem structure flanking the unpaired facial lobe laterally.  The vagal lobe contains motor and gustatory neurons. While some degree of histological segregation is apparent within the vagal lobe, a clear lamination, as seen in goldfish or carp is absent.

Identifier: ZFA:0000297
Synonyms: LX
Parent terms: is a anatomical entity; is a multi-tissue structure; part of medulla oblongata
Child terms with annotated genes: motor nucleus of vagal nerve (12)
Aspect: zebrafish anatomy

Genes expressed here (28):
- alcamb (activated leukocyte cell adhesion molecule b): (Hatching:Long-pec, RNA in situ) PMID:19107846
- auts2b (activator of transcription and developmental regulator AUTS2 b): (Juvenile:Days 30-44, RNA in situ) PMID:28626003
- cadm1a (cell adhesion molecule 1a): (Adult, RNA in situ) PMID:18095341
- cadm1b (cell adhesion molecule 1b): (Adult, RNA in situ) PMID:18095341
- cadm2a (cell adhesion molecule 2a): (Adult, RNA in situ) PMID:18095341
- cadm2b (cell adhesion molecule 2b): (Adult, RNA in situ) PMID:18095341
- cadm3 (cell adhesion molecule 3): (Adult, RNA in situ) PMID:18095341
- cadm4 (cell adhesion molecule 4): (Adult, RNA in situ) PMID:18095341
- cdh6 (cadherin 6): (Adult, RNA in situ) PMID:25612302
- creb1a (cAMP responsive element binding protein 1a): (Adult, immunohistochemistry) PMID:17531969
- dre-mir-153a (microRNA 153a): (Adult, RNA in situ) PMID:17711588
- egr2a (early growth response 2a): (Pharyngula:Prim-5, RNA in situ) PMID:19553285
- grm8a (glutamate metabotropic receptor 8a): (Adult, RNA in situ) PMID:35769333
- isl1a (ISL LIM homeobox 1a): (Pharyngula:Prim-25, RNA in situ) PMID:18469222; (Hatching:Long-pec, RNA in situ) PMID:18167555; 1 more
- kiss1ra (KISS1 receptor a): (Adult, immunohistochemistry) PMID:31471710
- mchr1a (melanin-concentrating hormone receptor 1a): (Adult, RNA in situ) PMID:19827161
- mir219.1: (Adult, RNA in situ) PMID:17711588
- ngfra (nerve growth factor receptor a (TNFR superfamily, member 16)): (Hatching:Long-pec, RNA in situ) PMID:19041397
- olfm2a (olfactomedin 2a): (Segmentation:20-25 somites, RNA in situ) PMID:18037275; (Pharyngula:Prim-5, RNA in situ) PMID:18037275; 2 more
- oprd1b (opioid receptor, delta 1b): (Adult, RNA in situ) PMID:17170080
- oprk1 (opioid receptor, kappa 1): (Adult, RNA in situ) PMID:16842913
- pcdh17 (protocadherin 17): (Adult, RNA in situ) PMID:25612302
- pcdh19 (protocadherin 19): (Adult, RNA in situ) PMID:25612302
- phox2bb (paired like homeobox 2Bb): (Adult, immunohistochemistry) PMID:22473338; (Adult, RNA in situ) PMID:22473338
- prok2 (prokineticin 2): (Adult, RNA in situ) PMID:20102264
- st8sia2 (ST8 alpha-N-acetyl-neuraminide alpha-2,8-sialyltransferase 2): (Adult, RNA in situ) PMID:18095350
- tbx20 (T-box transcription factor 20): (Hatching:Long-pec, RNA in situ) PMID:18358469; (Pharyngula:Prim-5, RNA in situ) PMID:19553285
- wdr81 (WD repeat domain 81): (Adult, RNA in situ) PMID:27390838

Further genes annotated to more specific terms (7):
uts2d, mt2, mdga2a, slc2a3a, slit3, urp1, mtbl
